Organism: Homo sapiens
Source: Gene Ontology annotations
Aspect: biological process
Evidence codes: IDA direct assay; IEA electronic annotation; IMP mutant phenotype

Genes annotated directly (1):
- RHOA (ras homolog family member A): involved in, IDA (occurs in glutamatergic synapse; occurs in hippocampal formation) PMID:21423166; IMP (occurs in glutamatergic synapse; occurs in hippocampal formation) PMID:21423166

Genes annotated directly: involved in, IEA (7):
RHOB, CAMKV, EGLN1, AGAP1, STRN4, PDXP, RAPGEF2

Further genes annotated to more specific terms (6):
- CTTNBP2 (cortactin binding protein 2)
- ITSN1 (intersectin 1)
- CYFIP1 (cytoplasmic FMR1 interacting protein 1)
- BAIAP2 (BAR/IMD domain containing adaptor protein 2)
- PRMT8 (protein arginine methyltransferase 8)
- AMOT (angiomotin)

GO term: regulation of modification of postsynaptic structure
Any process that modulates the frequency, rate or extent of modification of postsynaptic structure.
Identifier: GO:0099159
Synonyms: regulation of postsynapse remodelling
Parent terms: is a regulation of modification of synaptic structure
Regulates: regulates modification of postsynaptic structure
Child terms with annotated genes: regulation of modification of postsynaptic actin cytoskeleton (7)
